Set: synaptic vesicle membrane
Species: Homo sapiens
Database: Harmonizome dataset GO Cellular Component Annotations 2025
Description: The lipid bilayer surrounding a synaptic vesicle. (Gene Ontology, GO_0030672)
Link: http://amigo.geneontology.org/amigo/term/GO:0030672
Set type: cellular component
Association: gene-cellular component associations from curated gene annotations
Measurement: association by literature curation

Genes (69):
- ATP2B1 (ATPase plasma membrane Ca2+ transporting 1)
- ATP6V1G1 (ATPase H+ transporting V1 subunit G1)
- ATP6V1G2 (ATPase H+ transporting V1 subunit G2)
- ATP6V1G3 (ATPase H+ transporting V1 subunit G3)
- BORCS5 (BLOC-1 related complex subunit 5)
- CLCN3 (Cl-/H+ antiporter 3)
- CLTA (clathrin light chain A)
- CLTB (clathrin light chain B)
- DOC2A (double C2 domain alpha)
- DTNBP1 (dystrobrevin binding protein 1)
- DYSF (dysferlin)
- FER1L5 (fer-1 like family member 5)
- GABRA2 (gamma-aminobutyric acid type A receptor subunit alpha2)
- ICA1 (islet cell autoantigen 1)
- KIF1B (kinesin family member 1B)
- MCTP1 (multiple C2 and transmembrane domain containing 1)
- MCTP2 (multiple C2 and transmembrane domain containing 2)
- MYOF (myoferlin)
- OTOF (otoferlin)
- PHAF1 (phagophore assembly factor 1)
- PTPRN2 (protein tyrosine phosphatase receptor type N2)
- PTPRS (protein tyrosine phosphatase receptor type S)
- RAB26 (RAB26, member RAS oncogene family)
- RAB3A (RAB3A, member RAS oncogene family)
- RAB3B (RAB3B, member RAS oncogene family)
- RAB5A (RAB5A, member RAS oncogene family)
- RPH3A (rabphilin 3A)
- SEMA4C (semaphorin 4C)
- SLC17A6 (solute carrier family 17 member 6)
- SLC17A7 (solute carrier family 17 member 7)
- SLC17A8 (solute carrier family 17 member 8)
- SLC18A1 (solute carrier family 18 member A1)
- SLC18A2 (solute carrier family 18 member A2)
- SLC18B1 (solute carrier family 18 member B1)
- SLC32A1 (solute carrier family 32 member 1)
- SLC35D3 (solute carrier family 35 member D3)
- SLC35F1 (solute carrier family 35 member F1)
- SLC35G2 (solute carrier family 35 member G2)
- SLC5A7 (solute carrier family 5 member 7)
- STX10 (syntaxin 10)
- STX12 (syntaxin 12)
- STX6 (syntaxin 6)
- SV2A (synaptic vesicle glycoprotein 2A)
- SV2B (synaptic vesicle glycoprotein 2B)
- SV2C (synaptic vesicle glycoprotein 2C)
- SYN1 (synapsin I)
- SYN2 (synapsin II)
- SYN3 (synapsin III)
- SYNDIG1 (synapse differentiation inducing 1)
- SYNGR1 (synaptogyrin 1)
- SYNGR2 (synaptogyrin 2)
- SYNGR3 (synaptogyrin 3)
- SYNGR4 (synaptogyrin 4)
- SYNPR (synaptoporin)
- SYP (synaptophysin)
- SYPL1 (synaptophysin like 1)
- SYPL2 (synaptophysin like 2)
- SYT1 (synaptotagmin 1)
- SYT13 (synaptotagmin 13)
- SYT2 (synaptotagmin 2)
- SYT4 (synaptotagmin 4)
- SYT5 (synaptotagmin 5)
- SYT8 (synaptotagmin 8)
- TMEM163 (transmembrane protein 163)
- UNC13A (unc-13 homolog A)
- UNC13B (unc-13 homolog B)
- UNC13C (unc-13 homolog C)
- VAMP1 (vesicle associated membrane protein 1)
- VAMP2 (vesicle associated membrane protein 2)
